Gene set: adenylate cyclase-inhibiting G-protein coupled acetylcholine receptor signaling pathway (GO:0007197)
Species: Danio rerio
Database: FishEnrichr library GO Biological Process 2018
Set type: genes annotated to a Gene Ontology biological process

Genes (10):
- chrm3a (cholinergic receptor, muscarinic 3a)
- si:ch73-151m17
- chrm1a (cholinergic receptor, muscarinic 1a)
- chrm5a (cholinergic receptor, muscarinic 5a)
- chrm3b (cholinergic receptor, muscarinic 3b)
- chrm2b (cholinergic receptor, muscarinic 2b)
- chrm4a (cholinergic receptor, muscarinic 4a)
- chrm2a (cholinergic receptor, muscarinic 2a)
- chrm5b (cholinergic receptor, muscarinic 5b)
- chrm1b (cholinergic receptor, muscarinic 1b)
